# CaR-1

Organism: Homo sapiens
Source: Harmonizome dataset Sanger Dependency Map Cancer Cell Line Proteomics
Set type: cell line
Association: gene-cell line associations by differential expression of genes across cell lines
Measurement: protein expression by mass spectrometry

cell line derived from Colorectal Carcinoma Tumour (Cell Model Passports, SIDM00488)

Higher abundance (100):
AASTH16, ABCC6, ABCD3, ACTN2, ADAM10, ADAM9, AGRN, AGTRAP, APOOL, APP, ARPC5L, ATAD3A, ATAD3B, ATL2, ATP2C1, BCL2L13, BID, C1orf116, CADM4, CAST, CCDC12, CEPT1, CFAP70, CGN, CHMP7,
CLTB, CLTC, CNN3, CNP, CTSV, DAPK1, DBT, DDA1, DDX52, DTYMK, ENDOD1, F2, FAF2, FDXR, FOXRED1, FZD7, GNAI3, GOPC, H2AC3P, HEATR3, HIP1R, HM13, HSPA13, INF2, ITGB4,
ITGB8, KATNA1, KIF23, LIMCH1, LLGL2, LNPEP, LOC105378547, MCEE, MGAT1, MOV10, MPRIP, MRPL57, NCBP1, NDFIP1, NKIRAS2, NPLOC4, OTUD4, PARVB, PCYOX1, PKP4, PNKD, POP1, PREB, PYGB, RAB14,
RHOXF1, RNF223, SERPINA1, SFT2D2, SNX24, SP3, ST3GAL4, STIM1, STK3, STT3A, SYNE3, TECR, TEX2, THBS1, TJP1, TJP2, TMCO1, TRBV7-6, TRIM2, TRIP4, UGGT1, VKORC1L1, VPS16, YIPF4, YIPF6

Lower abundance (96):
DAB2IP, KHDRBS3, UBE2O, ARSA, TUBB8, KIF13B, TIMELESS, METTL14, CAPG, AKR1B1, SIDT2, CDCA5, SGPP1, PROCR, STXBP5, CRTC2, EDN3, DSG3, NOM1, PPM1L, TDP2, SATB2, POSTN, FGD3, ROMO1,
KMO, THOC7, HLA-E, FNBP1, PPP2R2A, YEATS4, KANK2, PDLIM4, ATPAF1, FBXO11, LRP1, THOC5, ARHGAP25, ECE1, OGFOD3, NOL4L, MRPS21, HELZ2, BLOC1S5, KLF13, CACTIN, ERVK-5, SORBS3, PDE12, PLCD3,
MRGPRG-AS1, ADAM15, MMAB, EGLN1, GUF1, GNPDA1, STAM, REEP6, NUB1, BPGM, MGST1, FCGBP, CCNA2, DCAF16, PIN4, DCTD, TAF15, EPB41L5, DNASE1L1, CENPP, POLE, CKAP2, RNASEH1, KIF20A, RNF103,
NR3C1, ENPP1, ICAM5, EFNB2, RPP38, OXSM, YES1, KHDRBS1, FADS2, FNIP2, RASAL3, MBD3, FN3KRP, FILIP1, DNAJB14, GPR82, RPP25, PPP1R12C, DPYD, MARCKSL1, PEX5

Link: https://cellmodelpassports.sanger.ac.uk/passports/SIDM00488
